Organism: Macaca mulatta
Source: Gene Ontology annotations
Aspect: biological process
Evidence codes: IBA biological aspect of ancestor; IEA electronic annotation

Genes annotated directly (1):
- ENPP3 (ectonucleotide pyrophosphatase/phosphodiesterase 3): involved in, IBA; IEA

Genes annotated directly: involved in, IEA (15):
- AARS2 (alanyl-tRNA synthetase 2, mitochondrial)
- AKT1 (AKT serine/threonine kinase 1)
- AURKB (aurora kinase B)
- LYPLAL1 (lysophospholipase like 1)
- PARP1 (poly(ADP-ribose) polymerase 1)
- PCBP2 (poly(rC) binding protein 2)
- PELI2 (pellino E3 ubiquitin protein ligase family member 2)
- PPP6C (protein phosphatase 6 catalytic subunit)
- PRKDC (protein kinase, DNA-activated, catalytic subunit)
- PRMT5 (protein arginine methyltransferase 5)
- SMPDL3A (sphingomyelin phosphodiesterase acid like 3A)
- SPSB3 (splA/ryanodine receptor domain and SOCS box containing 3)
- TREX1 (three prime repair exonuclease 1)
- USP18 (ubiquitin specific peptidase 18)
- ZDHHC18 (zinc finger DHHC-type palmitoyltransferase 18)

GO term: negative regulation of cGAS/STING signaling pathway
Any process that stops, prevents or reduces the frequency, rate or extent of cGAS/STING signaling pathway.
Identifier: GO:0160049
Parent terms: is a negative regulation of cytoplasmic pattern recognition receptor signaling pathway
Regulates: negatively regulates cGAS/STING signaling pathway
